Organism: Mus musculus
Source: miEAA, GO Annotations indirect mature

microRNAs (2):
mmu-miR-124-3p, mmu-miR-15a-5p

microRNA set: neural crest cell migration involved in sympathetic nervous system development (GO:1903045)
